GO term: mitochondrial ATP synthesis coupled electron transport
Species: Candidozyma auris
Database: Gene Ontology annotations
Description: The transfer of electrons through a series of electron donors and acceptors, generating energy that is ultimately used for synthesis of ATP, as it occurs in the mitochondrial inner membrane or chloroplast thylakoid membrane.
Identifier: GO:0042775
Parent terms: is a ATP synthesis coupled electron transport
Child terms with annotated genes: mitochondrial electron transport, NADH to ubiquinone (2); mitochondrial electron transport, ubiquinol to cytochrome c (2); mitochondrial electron transport, cytochrome c to oxygen (4)
Aspect: biological process
Evidence codes: IEA electronic annotation

Genes annotated directly (1):
- B9J08_003804: acts upstream of or within, IEA

Further genes annotated to more specific terms (8):
- B9J08_000140
- B9J08_001351
- B9J08_001429
- B9J08_001433
- B9J08_003005
- B9J08_004091
- B9J08_004646
- CJI97_001175
